# cell adhesion mediator activity

Organism: Homo sapiens
Source: Harmonizome dataset GO Molecular Function Annotations 2025
Set type: molecular function
Association: gene-molecular function associations from curated gene annotations
Measurement: association by literature curation

Genes (40):
- AGER (advanced glycosylation end-product specific receptor)
- BCAM (basal cell adhesion molecule (Lutheran blood group))
- BSG (basigin (Ok blood group))
- CD200 (CD200 molecule)
- CD47 (CD47 molecule)
- CDH5 (cadherin 5)
- CLDN19 (claudin 19)
- CLDN3 (claudin 3)
- CLSTN3 (calsyntenin 3)
- CNTN1 (contactin 1)
- CNTN2 (contactin 2)
- CNTN4 (contactin 4)
- CNTN5 (contactin 5)
- CNTN6 (contactin 6)
- CTNND1 (catenin delta 1)
- DSCAM (DS cell adhesion molecule)
- DSCAML1 (DS cell adhesion molecule like 1)
- EMB (embigin)
- ESAM (endothelial cell adhesion molecule)
- IGSF9 (immunoglobulin superfamily member 9)
- JAM3 (junctional adhesion molecule 3)
- LAMA5 (laminin subunit alpha 5)
- LRRC4C (leucine rich repeat containing 4C)
- MCAM (melanoma cell adhesion molecule)
- MIPEP (mitochondrial intermediate peptidase)
- MYPN (myopalladin)
- NECTIN1 (nectin cell adhesion molecule 1)
- NECTIN3 (nectin cell adhesion molecule 3)
- NEXN (nexilin F-actin binding protein)
- NFASC (neurofascin)
- NINJ1 (ninjurin 1)
- NPTN (neuroplastin)
- NRCAM (neuronal cell adhesion molecule)
- NTNG2 (netrin G2)
- PALLD (palladin, cytoskeletal associated protein)
- PLXNB3 (plexin B3)
- ROBO3 (roundabout guidance receptor 3)
- ROBO4 (roundabout guidance receptor 4)
- SIRPA (signal regulatory protein alpha)
- VCAM1 (vascular cell adhesion molecule 1)

Link: http://amigo.geneontology.org/amigo/term/GO:0098631
